Transcription factor: HNF1B (HNF1 homeobox B)
Species: Homo sapiens
Database: TransmiR v3, ChIP-seq

Level 1: binding at a predicted promoter (161):
hsa-mir-1296, hsa-mir-564, hsa-mir-640, hsa-mir-3974, hsa-mir-3148, hsa-mir-626, hsa-mir-3133, hsa-mir-12122, hsa-mir-4750, hsa-mir-494, hsa-mir-9903, hsa-mir-9986, hsa-mir-3928, hsa-mir-4451, hsa-mir-503, hsa-mir-608, hsa-mir-5189, hsa-mir-582, hsa-mir-6076, hsa-mir-3145, hsa-mir-3680-2, hsa-mir-6796, hsa-mir-4681, hsa-mir-5787, hsa-mir-4764,
hsa-mir-6080, hsa-mir-4530, hsa-mir-1197, hsa-mir-4660, hsa-mir-770, hsa-mir-329-2, hsa-mir-4667, hsa-mir-6883, hsa-mir-4754, hsa-mir-1301, hsa-mir-4785, hsa-mir-670, hsa-mir-3196, hsa-mir-3975, hsa-mir-659, hsa-mir-4442, hsa-mir-7-3, hsa-mir-9-3, hsa-mir-8075, hsa-mir-4697, hsa-mir-8073, hsa-mir-6721, hsa-mir-5004, hsa-mir-617, hsa-mir-558,
hsa-mir-16-1, hsa-mir-3613, hsa-mir-7845, hsa-mir-1302-10, hsa-mir-639, hsa-mir-197, hsa-mir-568, hsa-mir-299, hsa-mir-938, hsa-mir-3180-4, hsa-mir-424, hsa-mir-7161, hsa-mir-10392, hsa-mir-3137, hsa-mir-885, hsa-mir-6775, hsa-mir-5093, hsa-mir-6773, hsa-mir-9718, hsa-mir-10393, hsa-mir-4793, hsa-mir-6810, hsa-mir-6072, hsa-mir-7844, hsa-mir-107,
hsa-mir-618, hsa-mir-548ax, hsa-mir-1343, hsa-mir-10394, hsa-mir-5696, hsa-mir-3193, hsa-mir-3665, hsa-mir-101-2, hsa-mir-1302-3, hsa-mir-4728, hsa-mir-3138, hsa-mir-4746, hsa-mir-15a, hsa-mir-671, hsa-mir-12136, hsa-mir-330, hsa-mir-4472-2, hsa-mir-6728, hsa-mir-1303, hsa-mir-4633, hsa-mir-12119, hsa-mir-129-2, hsa-mir-1179, hsa-mir-4687, hsa-mir-3675,
hsa-mir-1260b, hsa-mir-3913-1, hsa-mir-1289-1, hsa-mir-3159, hsa-mir-3664, hsa-mir-6073, hsa-mir-6863, hsa-mir-323a, hsa-mir-5708, hsa-mir-7-2, hsa-mir-495, hsa-mir-4486, hsa-mir-4648, hsa-mir-9851, hsa-mir-1224, hsa-mir-632, hsa-mir-604, hsa-mir-6784, hsa-mir-603, hsa-mir-1193, hsa-mir-543, hsa-mir-371b, hsa-mir-1229, hsa-mir-411, hsa-mir-3180-1,
hsa-mir-4674, hsa-mir-4522, hsa-mir-185, hsa-mir-6754, hsa-mir-3919, hsa-mir-6753, hsa-mir-4256, hsa-mir-4757, hsa-mir-5194, hsa-mir-4465, hsa-mir-548z, hsa-mir-4260, hsa-mir-219a-1, hsa-mir-4437, hsa-mir-4795, hsa-mir-8076, hsa-mir-3691, hsa-mir-3184, hsa-mir-28, hsa-mir-4999, hsa-mir-6529, hsa-mir-3143, hsa-mir-3913-2, hsa-mir-12121, hsa-mir-380,
hsa-mir-758, hsa-mir-329-1, hsa-mir-4678, hsa-mir-4802, hsa-mir-339, hsa-mir-379, hsa-mir-6129, hsa-mir-1183, hsa-mir-4712, hsa-mir-625, hsa-mir-4696

Level 2: binding at a promoter supported by high-throughput data (327):
hsa-let-7a-1, hsa-let-7d, hsa-let-7f-1, hsa-let-7f-2, hsa-mir-103a-1, hsa-mir-103a-2, hsa-mir-106b, hsa-mir-1178, hsa-mir-1180, hsa-mir-1227, hsa-mir-1236, hsa-mir-1244-1, hsa-mir-1248, hsa-mir-1255a, hsa-mir-1255b-2, hsa-mir-1266, hsa-mir-1273d, hsa-mir-1278, hsa-mir-128-1, hsa-mir-1281, hsa-mir-1285-1, hsa-mir-1287, hsa-mir-1288, hsa-mir-1290, hsa-mir-1291,
hsa-mir-1292, hsa-mir-1304, hsa-mir-1307, hsa-mir-130b, hsa-mir-1322, hsa-mir-146a, hsa-mir-148b, hsa-mir-1539, hsa-mir-1913, hsa-mir-1914, hsa-mir-192, hsa-mir-194-2, hsa-mir-196b, hsa-mir-21, hsa-mir-210, hsa-mir-2110, hsa-mir-2116, hsa-mir-22, hsa-mir-2276, hsa-mir-2277, hsa-mir-2467, hsa-mir-25, hsa-mir-2909, hsa-mir-301a, hsa-mir-301b,
hsa-mir-3064, hsa-mir-30a, hsa-mir-30b, hsa-mir-30c-1, hsa-mir-30c-2, hsa-mir-30d, hsa-mir-30e, hsa-mir-3115, hsa-mir-3122, hsa-mir-3128, hsa-mir-3130-2, hsa-mir-3134, hsa-mir-3140, hsa-mir-3142, hsa-mir-3146, hsa-mir-3150a, hsa-mir-3153, hsa-mir-3157, hsa-mir-3158-1, hsa-mir-3162, hsa-mir-3163, hsa-mir-3165, hsa-mir-3173, hsa-mir-3181, hsa-mir-3192,
hsa-mir-3198-2, hsa-mir-32, hsa-mir-320a, hsa-mir-320b-2, hsa-mir-324, hsa-mir-33a, hsa-mir-3607, hsa-mir-3646, hsa-mir-3651, hsa-mir-3652, hsa-mir-3654, hsa-mir-3655, hsa-mir-3659, hsa-mir-3662, hsa-mir-3677, hsa-mir-3680-1, hsa-mir-3684, hsa-mir-375, hsa-mir-3909, hsa-mir-3912, hsa-mir-3916, hsa-mir-3936, hsa-mir-3940, hsa-mir-423, hsa-mir-4258,
hsa-mir-4263, hsa-mir-4295, hsa-mir-4306, hsa-mir-4312, hsa-mir-4315-1, hsa-mir-4315-2, hsa-mir-4423, hsa-mir-4434, hsa-mir-4438, hsa-mir-4440, hsa-mir-4441, hsa-mir-4444-1, hsa-mir-4448, hsa-mir-4449, hsa-mir-4452, hsa-mir-4453, hsa-mir-4458, hsa-mir-4461, hsa-mir-4470, hsa-mir-4479, hsa-mir-4482, hsa-mir-4485, hsa-mir-4503, hsa-mir-4504, hsa-mir-4506,
hsa-mir-4511, hsa-mir-4512, hsa-mir-4515, hsa-mir-4517, hsa-mir-4523, hsa-mir-4525, hsa-mir-454, hsa-mir-4639, hsa-mir-4642, hsa-mir-4644, hsa-mir-4646, hsa-mir-4651, hsa-mir-4653, hsa-mir-4655, hsa-mir-4659a, hsa-mir-4663, hsa-mir-4673, hsa-mir-4680, hsa-mir-4690, hsa-mir-4691, hsa-mir-4695, hsa-mir-4701, hsa-mir-4706, hsa-mir-4707, hsa-mir-4709,
hsa-mir-4721, hsa-mir-4727, hsa-mir-4729, hsa-mir-4730, hsa-mir-4738, hsa-mir-4742, hsa-mir-4744, hsa-mir-4745, hsa-mir-4748, hsa-mir-4749, hsa-mir-4753, hsa-mir-4765, hsa-mir-4771-2, hsa-mir-4774, hsa-mir-4775, hsa-mir-4779, hsa-mir-4781, hsa-mir-4782, hsa-mir-4789, hsa-mir-4796, hsa-mir-4800, hsa-mir-4804, hsa-mir-484, hsa-mir-499a, hsa-mir-5000,
hsa-mir-5001, hsa-mir-5009, hsa-mir-5047, hsa-mir-5088, hsa-mir-5089, hsa-mir-5091, hsa-mir-5094, hsa-mir-5187, hsa-mir-544b, hsa-mir-548bb, hsa-mir-548d-1, hsa-mir-548e, hsa-mir-548l, hsa-mir-548o-2, hsa-mir-550a-1, hsa-mir-550a-2, hsa-mir-554, hsa-mir-555, hsa-mir-5582, hsa-mir-5585, hsa-mir-5590, hsa-mir-5591, hsa-mir-5697, hsa-mir-5706, hsa-mir-578,
hsa-mir-580, hsa-mir-588, hsa-mir-590, hsa-mir-591, hsa-mir-593, hsa-mir-597, hsa-mir-609, hsa-mir-612, hsa-mir-6125, hsa-mir-6133, hsa-mir-616, hsa-mir-627, hsa-mir-628, hsa-mir-629, hsa-mir-630, hsa-mir-635, hsa-mir-636, hsa-mir-637, hsa-mir-638, hsa-mir-641, hsa-mir-644a, hsa-mir-647, hsa-mir-648, hsa-mir-6501, hsa-mir-6506,
hsa-mir-6511a-1, hsa-mir-6511b-2, hsa-mir-6512, hsa-mir-6514, hsa-mir-6515, hsa-mir-6516, hsa-mir-658, hsa-mir-664a, hsa-mir-664b, hsa-mir-6719, hsa-mir-6729, hsa-mir-6733, hsa-mir-6735, hsa-mir-6737, hsa-mir-6741, hsa-mir-6747, hsa-mir-6748, hsa-mir-6749, hsa-mir-6750, hsa-mir-6751, hsa-mir-6752, hsa-mir-6755, hsa-mir-6759, hsa-mir-6762, hsa-mir-6766,
hsa-mir-6767, hsa-mir-6769a, hsa-mir-6770-1, hsa-mir-6772, hsa-mir-6778, hsa-mir-6780b, hsa-mir-6781, hsa-mir-6783, hsa-mir-6785, hsa-mir-6786, hsa-mir-6789, hsa-mir-6791, hsa-mir-6793, hsa-mir-6797, hsa-mir-6798, hsa-mir-6799, hsa-mir-6801, hsa-mir-6802, hsa-mir-6803, hsa-mir-6804, hsa-mir-6806, hsa-mir-6807, hsa-mir-6809, hsa-mir-6812, hsa-mir-6816,
hsa-mir-6819, hsa-mir-6824, hsa-mir-6825, hsa-mir-6831, hsa-mir-6832, hsa-mir-6833, hsa-mir-6837, hsa-mir-6838, hsa-mir-6839, hsa-mir-6840, hsa-mir-6843, hsa-mir-6844, hsa-mir-6848, hsa-mir-6851, hsa-mir-6852, hsa-mir-6853, hsa-mir-6854, hsa-mir-6857, hsa-mir-6859-3, hsa-mir-6862-1, hsa-mir-6862-2, hsa-mir-6866, hsa-mir-6877, hsa-mir-6878, hsa-mir-6879,
hsa-mir-6882, hsa-mir-6884, hsa-mir-6890, hsa-mir-6891, hsa-mir-7-1, hsa-mir-7106, hsa-mir-7111, hsa-mir-7113, hsa-mir-761, hsa-mir-762, hsa-mir-769, hsa-mir-7706, hsa-mir-7856, hsa-mir-7974, hsa-mir-7976, hsa-mir-8055, hsa-mir-8066, hsa-mir-8072, hsa-mir-8086, hsa-mir-877, hsa-mir-922, hsa-mir-93, hsa-mir-933, hsa-mir-937, hsa-mir-940,
hsa-mir-942, hsa-mir-98
